GO term: monoamine oxidase activity
Species: Caenorhabditis elegans
Database: Gene Ontology annotations
Description: Catalysis of the reaction: RCH2NHR' + H2O + O2 = RCHO + R'NH2 + H2O2.
Identifier: GO:0097621
Synonyms: amine:oxygen oxidoreductase (deaminating) activity
Parent terms: is a oxidoreductase activity, acting on the CH-NH2 group of donors, oxygen as acceptor
Child terms with annotated genes: primary methylamine oxidase activity (6)
Aspect: molecular function
Evidence codes: IEA electronic annotation

Genes annotated directly (1):
- amx-2 (monoamine oxidase): enables, IEA

Further genes annotated to more specific terms (5):
daao-1 ddo-2 ddo-3 mig-38 ddo-1
